Potamotrygon cf. henlei KC-2012: curated Gene Ontology annotations
Source: UniProt-GOA
Evidence codes: EXP inferred from experiment

extracellular region (cellular component, GO:0005576)
- P0DUJ9 (Antimicrobial protein PcfHb): located in, EXP PMID:22683678
